Organism: Homo sapiens
Source: Enrichr library ChEA 2022
Set type: target genes near binding peaks of a transcription factor in ChIP experiments
Resource: https://maayanlab.cloud/chea3/

Genes (687):
HGF, PTPRM, RAD51C, TANC2, STARD4, KRTAP19-1, BAX, FCHO2, PCDH7, SLFNL1, GRIK2, SSR1, LAMA2, MPPED2, MGAT5, LALBA, ST3GAL5, PLXNA2, TRIAP1, BBS12, TMEM183A, ALDH3A1, STEAP3, PCNA, APLNR,
PIP5K1B, ZC3H7A, RYBP, FRMPD2, FOXL1, GPR26, THSD7B, BMPER, FAT2, DCUN1D3, COBLL1, BCL11B, RNF185, EPSTI1, ZNF516, NANOS1, FRYL, TEAD1, PLD5, IL21R, PISD, PEX5L, SOD3, IRF2BP2, IRX1,
KHDRBS3, REEP4, HP1BP3, EPHA2, KLF5, HAO2, ATP1B1, DKK2, CCL28, CYP2C9, CYP26B1, CCNK, MAP3K12, METAP1, MDM4, C1QBP, MRGPRE, ETV3, SNX5, USP15, SLC10A7, CAMK2G, FADS2, F2R, SDCCAG8,
CD200, DLGAP2, SEMA6A, DYRK3, CALD1, FAM3A, TRIM55, CD83, CTBP2, AMOTL1, TNFSF10, PAPOLA, FSIP1, COL6A3, TP53INP1, KCNMA1, RNF182, DKK1, MICAL2, RPS4X, FAH, COX4I2, BICD1, FABP5, CACNA1C,
TMEM45B, RHEB, LTBP1, SCN2A, HNRNPUL1, AP1S3, OSR1, CAPN2, BPGM, NUAK1, EHF, FRY, PLB1, NRP2, TRIM22, MMP2, CDKN1A, TSPAN14, FOSL2, RPS19, TMEM132C, OCIAD1, GOLIM4, CYP3A4, FAT3,
CPEB2, DNM3, NHLRC1, SNX19, RORA, SLC2A1, E2F7, AVPR1A, RGS6, SYT8, SPATA18, LUC7L2, RTN4, SLC2A13, S100A10, CYP3A7, CDH17, NF2, TAC3, PSG1, FASTKD3, TRIM36, PCP4, FIGN, MGAT3,
FOXP1, GSG1, CSF1R, VWCE, MYO3B, PRDM1, KCNK9, GPC6, TGFBI, NID1, NT5DC4, KCNJ8, ENPP7, RNASE7, REV3L, GALNT5, SPR, ZNF219, DGKE, FBXO22, TMEM64, RAB22A, KCNK1, AUTS2, CCND2,
INPP5B, RUNX3, ZNF236, NEGR1, NLGN1, ARSJ, TPO, DNAJB2, ICOS, ASCC3, PLXNB1, KCNK18, JPH1, FAM20B, MUC19, POPDC2, BCAS2, GRHL3, ZFP64, FOXN3, SFMBT2, SEMA3A, PCSK2, NUAK2, MYC,
ZNF337, CENPE, SLC15A1, IER5, VWC2, GPR12, EVC, TNFRSF10B, MAPK10, DCP2, THNSL1, SCAMP1, PYHIN1, TTC12, NOTCH1, ATP6V0A4, FNDC1, GRIA1, ID3, TMED5, FZD8, SLC12A7, TBPL2, ADAMTSL1, KCTD16,
ADRA1D, BTG4, ADORA2B, OSBPL3, FGF2, NR3C1, HDAC9, ARID5B, CCR7, EDA2R, DMAP1, PLK3, NNMT, FDXR, EID1, PSMB1, KCNQ3, GCNT2, MEX3B, TRIM42, PNLIPRP2, COBL, ZMAT3, TMPRSS11F, PPP1R3C,
NDST4, PTPN11, CYP4F3, CLDN1, LAMP1, PSTPIP2, CLIC6, MTAP, NUCKS1, CCDC121, C4B, LRRIQ3, CLRN3, CD36, RPS17, TRIM29, PALMD, LINGO2, MAP3K1, SERTAD2, IGFBP5, DCT, ANK3, TOB1, NPL,
KYNU, CDH11, ZPLD1, ACTN1, ALCAM, ZMIZ2, NAB2, CD180, SLC39A14, ST6GALNAC5, PSAT1, GOLGB1, CDH18, AXL, SLC44A3, BAIAP2L1, HCRTR2, LRRC18, SNX16, SORCS3, ANKRD2, ACTA2, ZNF608, EPHA4, ABRA,
CCNG2, CTXN3, CYP4F2, TEX13A, RPS27L, DCP1B, CSMD1, TPK1, SACK1C, ADRB2, TNR, BTG1, RBMS1, NDUFB9, UNC5D, CCDC60, ERCC4, LCAT, CALR, NPFFR2, PTPRU, DTWD1, THSD4, KCNC2, SPTAN1,
SPANXN2, XYLT1, DHRS2, PRPF40A, ICA1, ELAVL2, TPTE, SMARCA1, PIK3R3, UPP2, UBE2E3, ENC1, FTHL17, YTHDC2, SRGAP1, DENND2D, NEFL, NBN, PLK2, CDH13, NHS, MAP4K4, AKAP6, THBS2, SLC38A6,
GNAI1, INCENP, MDM2, ADRB1, TGS1, SCGB1A1, BMP7, HSPA4, ZFHX3, LIFR, SEMA3C, EXOC2, CCBE1, LZTS1, ANXA2, LIPG, TGFA, EFNA5, PRSS12, NRP1, TBK1, DAPK1, OTOP1, C1GALT1, ASAP1,
TUBB6, MRPL27, KCNN3, KIF2A, SDC4, NTN1, ST6GAL2, QKI, BLOC1S2, MTNR1B, JAG1, RHOC, GMPR, DPYSL2, SLC6A11, ALK, LRIG3, NAPG, MANBA, ALOX5, HHAT, RBM14, GNAI3, EPHA5, FZD1,
GNPDA1, ZCCHC2, CYP51A1, ACBD5, HPSE2, DRD2, IFT74, THOC3, NXNL1, ZMAT4, PSD3, KPNA1, MAMDC2, FCAMR, PANK2, TLE1, SMAD5, AFF3, ALDH1A1, CITED2, FRMD6, NTRK2, GPC3, CCND1, NSF,
UGT2B7, IFNG, VPS41, PSG8, PLEK, GLI3, MAD1L1, TLR3, POLH, ASPA, CHAC2, BBC3, ZBED5, GSTZ1, ARHGAP30, DYNLT1, PSEN2, CASZ1, RNF152, CDH8, SNX7, THRB, EPAS1, MRPS23, CRYGS,
TRIP10, WDR43, SEC16B, TCF12, MTHFD1L, DIO2, PHF14, MBL2, DERL3, KCNH8, BTG2, LAPTM5, ARRDC3, HTRA1, EPHB2, TRIM66, GMNN, HSPB3, TMEFF2, SEMA3E, ATG4A, PLAC8, BTG3, TBX18, SLC10A2,
CYP26A1, FST, S100A2, ITFG1, ZFAND5, MLKL, GRID2, FBLN1, SLC2A12, FAM20A, RBM12B, CD96, LAMA1, RRM2B, DBNDD1, TRAM2, PPFIBP1, KIAA0040, IGFL2, ABCA13, PGRMC2, WT1, RAB3A, RASL11B, ARHGAP15,
AKR1B10, AJAP1, HSBP1, SGIP1, SGPP1, EYA2, LBX1, BTBD10, RAB3GAP2, P2RY6, MAPK9, CCM2, NTSR2, IL7, DSE, MAP6D1, NOS1AP, TCERG1L, SRP14, HS6ST2, RAPGEF2, ASB1, CLDN23, CDC42EP3, ITGA6,
RGMA, FAM91A1, GPR87, PTGFRN, DDIT4, ID2, NOD1, DLL1, RFX7, TSPAN12, INSIG2, RGS16, CHN2, MBTPS1, ITM2A, PTPN14, KITLG, PPM1D, ALLC, TM7SF3, OSBPL9, DAB1, CBLN1, MAP2K6, LRCH1,
PSMD3, UBE2G2, CHST9, TCHH, OC90, FOXF1, DDB2, SOX1, PER2, TSPAN11, EVX2, LRRC7, GNRH1, DHRS3, GCNT3, ADAMTS20, GDNF, C1QL2, IL1B, KRT17, BMP8A, ABCA12, ANKH, SUMO4, PRKCE,
IL9R, OGFOD2, CYTH1, MSGN1, PARD3B, CXCR4, CPEB4, HSPA4L, PTP4A1, LRP12, PCSK9, CKM, IL19, CASKIN1, IGFBP7, CHL1, CD86, SH2D4B, TLK1, TBX2, FHL2, TLL1, COL1A1, ANKRD10, ANKRD17,
CPA2, KALRN, GALC, AIG1, KCNH5, AMIGO2, DNAH5, TMEM182, MPP7, PRB4, ARHGAP25, RNF133, PAX5, AEN, TRPV4, MRPS28, MICA, RANBP3L, NGF, DDHD1, CHD9, ADAM30, PAX9, PIWIL4, NEUROD6,
XPR1, EDN2, SNTB1, ADCY9, MOCS2, MYH13, WNT7A, DHRS7, CDC50A, PHYHIPL, ZNF397, ANKRD7, CHD2, MAPK4, PJA2, HES2, TCP11L1, KRT80, CEP170, PARD6B, FOXB1, NDUFS6, GUCA1C, TSN, PON3,
TES, PDLIM3, SLC30A1, CMTM7, GADD45A, RAP2B, NCOA1, CPN2, RUNX1, PDGFC, POSTN, LOXHD1, HAAO, FRS3, ACTL7B, ME3, KLF3, MTA2, ORM1, SYT16, EPHA3, NOM1, ATXN3, WWC1, PSG11,
KCNN4, CDC14A, CD109, RCC2, FGFR2, API5, CSF2, RRAD, RYR3, BNC2, BMP2, PSG5

Set: TP53 18474530 ChIP-ChIP U2OS Human
Study: PMID:18474530
